# CTCF GM12872 HG19

Organism: Homo sapiens
Source: ChEA3, ENCODE ChIP-seq library
Content: genes bound by the factor in one ENCODE ChIP-seq experiment

Putative targets (1648):
AAAS, AANAT, AARS2, ABCA15P, ABCA17P, ABCA2, ABCC10, ABCD4, ABHD14A, ABHD14A-ACY1, ABHD14B, ABHD3, ABHD6, ABHD8, ABLIM3, ABR, ACAT1, ACBD5, ACBD6, ACBD7, ACCS, ACER2, ACKR3, ACOT13, ACP2,
ACTL8, ACTR3, ACTR3C, ACYP2, ADAM17, ADAM22, ADAM32, ADCK5, ADD2, ADGRG3, ADGRG6, ADORA2B, ADPRS, ADSS2, AFF1, AFMID, AGAP2, AGAP2-AS1, AGFG1, AGO1, AHCY, AHCYL1, AKAP8L, ALAD, ALCAM,
ALDH3A2, ALDH5A1, ALG10, ALG13, ALG5, ALKBH2, ALKBH5, ALOXE3, ALPL, AMDHD1, AMFR, ANAPC2, ANKRD13D, ANKRD18DP, ANKRD2, ANKRD20A5P, ANKRD31, ANKRD44, ANKRD46, ANKRD52, ANKRD6, ANKRD63, ANO3, ANP32B, ANTXR1,
ANXA2P2, ANXA7, AOX1, AP2A2, AP4B1, AP4E1, APBA3, APBB1IP, APBB2, API5, APOBEC3C, AQP3, AQR, ARAP2, ARB2A, ARF4, ARF6, ARHGAP22, ARHGAP26, ARHGAP40, ARHGAP5, ARHGDIA, ARIH2, ARL2, ARL2-SNX15,
ARL4A, ARL6, ARL8B, ARMC5, ARPC1A, ARPC3, ARSA, ARSK, ARV1, ASB8, ASF1A, ASNSD1, ATAD1, ATAD2B, ATG16L1, ATMIN, ATN1, ATP5ME, ATP6V0D1, ATP6V1D, ATP6V1G2, ATP7A, ATP8B3, ATXN3, ATXN7L1,
ATXN7L3B, AURKAIP1, B3GALT4, B3GLCT, B4GALNT1, BACE2, BAG1, BAK1, BANK1, BARX2, BATF2, BBS10, BBS5, BCAS4, BCL2L1, BCRP2, BDH2, BECN1, BEND3, BICRA, BIK, BIRC2, BIRC3, BLOC1S3, BMP1,
BNIP1, BNIP3L, BOD1L1, BOLA3, BOLA3-DT, BOLL, BORCS5, BPGM, BTBD1, BTBD17, BTBD18, BTBD8, BTC, C1QBP, C1QL4, C1RL, C2CD4A, C8G, CA13, CAB39, CAB39L, CABP1, CAD, CALB2, CALCOCO2,
CALHM5, CAMK2D, CAMK4, CAMLG, CAPN1, CAPZA2, CARM1, CASP10, CASP3, CASP7, CASTOR3P, CATSPERD, CATSPERG, CBLL1, CBLN2, CBR4, CCBE1, CCDC127, CCDC142, CCDC144A, CCDC144BP, CCDC149, CCDC163, CCDC59, CCDC6,
CCDC63, CCDC7, CCDC83, CCND1, CCPG1, CCT4, CCZ1, CCZ1B, CD24, CD274, CD300A, CD38, CD55, CD63, CD80, CD82, CD8A, CDC37L1, CDC42BPG, CDC42SE1, CDC73, CDCA8, CDIPT, CDK17, CDKN2A,
CDKN2B-AS1, CDS2, CEBPA, CEBPB, CELF1, CEMIP2, CEP104, CEP120, CEP135, CEP192, CEP57L1, CERCAM, CERKL, CES3, CETN4P, CFAP251, CFAP58, CGB1, CGRRF1, CH25H, CHAC2, CHD1L, CHD9, CHEK2, CHMP5,
CHST11, CHST14, CIAO3, CIB2, CIDEB, CILK1, CISD3, CITED4, CLCF1, CLDN1, CLDN6, CLGN, CLOCK, CLTB, CLU, CLUHP3, CLUL1, CMTM4, CNIH1, CNPY2, COBLL1, COCH, COG2, COG6, COG8,
COIL, COL19A1, COL6A4P1, COMMD2, COMMD8, COMTD1, COPS7B, COPS8, COQ10A, COQ10B, COX15, COX7B, COXFA4L2, CPE, CPEB3, CPNE3, CPNE4, CPSF1, CPXM1, CRACR2A, CRBN, CREB3, CREB3L4, CREM, CRIPT,
CRLF3, CRTC3, CRYBB2P1, CRYZ, CSDE1, CSK, CSPP1, CT45A1, CT45A6, CT62, CTPS1, CTR9, CUL5, CUX1, CXADR, CYB561D1, CYB5A, CYP2R1, CYP4V2, CYRIB, DAB2, DAGLA, DAZAP2, DBIL5P, DBNDD1,
DCLRE1B, DCTN1, DCUN1D4, DDOST, DDX18, DDX20, DDX46, DDX47, DDX6, DECR2, DEF6, DEF8, DENND4B, DENR, DESI2, DET1, DFFB, DGAT1, DGAT2, DGCR6, DHRS13, DHRS7, DHX34, DIP2B, DIRC3,
DLGAP1-AS1, DMAC2, DNAJC11, DNLZ, DNM1, DNMT3A, DOC2GP, DOCK6, DOP1A, DPH2, DPH7, DPP8, DPY19L1, DRAM1, DRC2, DTD1, DTWD2, DUSP11, DUSP12, DUT, DYNC2H1, DYNLL1, DYRK3, EARS2, ECE2,
ECHDC2, ECI1, EDAR, EDN1, EEA1, EEF1AKMT2, EEF2K, EFHD1, EHD1, EHD2, EHD3, EI24, EID2, EID2B, EIF1B, EIF1B-AS1, EIF2B4, EIF2D, EIF2S1, EIF3G, EIF4E2, EIF4EBP3, EIF5B, ELAPOR2, ELOVL7,
EMC9, EMID1, EML3, EML5, ENDOG, ENOSF1, ENOX1, ENPP4, EP400, EPC2, EPDR1, EPRS1, ERCC6, ERLIN2, ERMN, ERMP1, ERP29, ESAM, ESR1, ETS2, EXD1, EXD3, EXOG, EXOSC6, EXT2,
EXTL3, F2R, F5, FADS1, FAF1, FAF2, FAM131C, FAM133B, FAM161B, FAM162A, FAM171A2, FAM199X, FAM225A, FAM225B, FAM3C, FAM43A, FAM50B, FAM66B, FAM66C, FAM76A, FAM8A1, FANCI, FASN, FASTKD5, FBXL9P,
FBXO34, FBXO38, FBXO4, FBXO42, FBXO43, FBXO46, FBXO6, FBXO7, FBXW5, FCHO2, FCSK, FGD6, FGF9, FGFBP2, FGFR1, FHIP2A, FHIT, FIBCD1, FIBP, FITM2, FKBP3, FLNA, FLNB, FLRT3, FLT3LG,
FNTB, FOXA3, FRA10AC1, FRG1, FRG1BP, FRS3, FRY, FSD1L, FTSJ3, FUCA1, FUZ, FXN, FXR1, FXR2, FXYD7, FYN, FZD3, GAA, GALK1, GALNT14, GALNT4, GAMT, GAPVD1, GATA6, GATAD1,
GCHFR, GDE1, GDF15, GDPD1, GEM, GEMIN4, GFER, GFI1, GFM1, GGACT, GGT7, GJC3, GLB1L3, GLIPR1L2, GLTP, GMPS, GNAS, GNB1L, GNPDA1, GNPDA2, GOLPH3, GOSR1, GOT2, GPAT4, GPCPD1,
GPER1, GPR156, GPR160, GPSM2, GRAMD1C, GRIK4, GRK2, GRPR, GRSF1, GSE1, GSTA4, GSTP1, GTF2H2C, GTF2H2C_2, GTPBP10, GTPBP4, GTSE1, GUCY1B1, GUCY2EP, GUSBP1, GUSBP4, GYG1, GYS1, H1-1, H3C2,
H4C4, H4C5, H6PD, HACD1, HACE1, HACL1, HACL2, HADHA, HADHB, HAPLN2, HAUS6, HAUS7, HCG11, HCN3, HDAC2, HDDC3, HEATR5A, HEBP2, HELQ, HEXB, HEXIM2, HGSNAT, HIBCH, HIC1, HIF1AN,
HINT1, HINT3, HLCS, HM13, HMGN3, HMSD, HNRNPA2B1, HNRNPU, HNRNPUL1, HOOK2, HOXC10, HPD, HPDL, HPS3, HS1BP3, HS3ST1, HSCB, HSD17B6, HSD3B7, HSDL2, HSPA2, HSPA4L, HSPH1, HTR1E, HTR7,
HYCC2, HYKK, HYOU1, IARS1, IBA57, ICE2, IER2, IFFO1, IFI27L2, IFI35, IFT38, IFT46, IFT74, IGBP1, IKZF3, IL12A, IL15RA, IL17D, IL1RAP, IL6R, ILF2, INKA2, INO80D, INPP5D, INPP5E,
INSYN2B, INTS1, INTS3, IPO7, IPO9, IQGAP2, IRAG1-AS1, IRAK2, IRAK4, IRF1, IRF9, ISG20, ISOC1, ITFG1, ITGA1, ITGA10, ITGB3, ITM2C, IVNS1ABP, IWS1, IZUMO4, JADE1, JAK2, JMJD1C, KAT2B,
KAT5, KAT6B, KCNH1, KCNJ11, KCNK5, KCNT1, KCTD18, KCTD6, KDELR1, KDM1A, KDM3B, KHDC4, KHK, KIAA0040, KIAA1191, KIAA1328, KIF18B, KIF20B, KIF21A, KIF5A, KIF9-AS1, KIFAP3, KIFBP, KIZ, KLHL27,
KLHL3, KMT5A, KNL1, KREMEN2, KRI1, KRTCAP2, KRTCAP3, KYNU, LAMA3, LAMC3, LAMTOR5, LCN10, LENG1, LIMA1, LIMK2, LIN7B, LINC00240, LINC00254, LINC00466, LINC00482, LIX1, LMBR1L, LMBRD1, LMNB2, LMO1,
LMTK2, LPGAT1, LRIF1, LRP10, LRRC20, LRRC41, LRRC42, LRRC4C, LRRC59, LRRC71, LRRC8C, LRRC8C-DT, LRRTM3, LSM11, LSM4, LUC7L2, LXN, MACC1, MAGEB2, MALL, MAML2, MAN2A1, MAP2K1, MAP2K7, MAP3K12,
MAP3K15, MAP3K20, MAP3K5, MAP4K2, MAP4K5, MAP6D1, MAPK1, MAPK14, MAPK1IP1L, MAPK8IP3, MAPT, MARCHF3, MARCHF5, MARCHF7, MARCHF8, MARS1, MARVELD2, MAT2B, MB, MB21D2, MBD1, MCFD2, MCIDAS, MCM3AP-AS1, MDC1,
MDM2, MDP1, MEAF6, MECR, MED12L, MED23, MED4, MELTF, MELTF-AS1, MEST, MESTIT1, METAP1, METTL14, METTL2A, METTL2B, METTL5, MFSD6L, MGLL, MICAL1, MICAL3, MIEN1, MIF4GD, MIMS1, MINDY2, MIPEP,
MIR100HG, MIR1260B, MIR130A, MIR1322, MIR138-1, MIR148A, MIR152, MIR155HG, MIR1915, MIR197, MIR22, MIR2277, MIR22HG, MIR301B, MIR3196, MIR330, MIR3648-1, MIR3939, MIR449C, MIR4515, MIR4697, MIR663A, MIS18BP1, MKNK2, MLLT11,
MLNR, MMAA, MMP10, MND1, MNMIP1, MOB1B, MOB3A, MOB3B, MORF4L2, MPPED2, MREG, MRM1, MRPL16, MRPL17, MRPL34, MRPL38, MRPL39, MRPL58, MRPS2, MRPS30, MRPS33, MS4A15, MTDH, MTERF1, MTFMT,
MTHFD1L, MTMR6, MTMR9, MUS81, MYCBPAP, MYH10, MYH11, MYH7B, MYO18A, MYO19, MYO1B, MYO1D, MYSM1, MZT2A, MZT2B, N4BP2, NAA20, NAA80, NABP2, NADK2, NAE1, NAPB, NAT10, NBN, NBPF10,
NCAPD3, NCAPG2, NCBP2, NCEH1, NCKAP1, NCKIPSD, NCOA4, NCOR1, NDRG1, NDST3, NDUFA6, NDUFA7, NDUFAB1, NDUFAF4, NDUFB10, NDUFB11, NDUFB7, NDUFV1, NECAP2, NEDD4, NEK5, NEMF, NEURL3, NEXMIF, NF2,
NFE2L3, NFKBIA, NFKBIL1, NFS1, NFU1, NGFR, NHLRC1, NIP7, NIPAL3, NIPSNAP3B, NKIRAS1, NLE1, NLRX1, NMB, NME1-NME2, NMT2, NMUR1, NOB1, NOC3L, NOCT, NOL11, NOL7, NOL9, NOM1, NOP10,
NOXA1, NPPC, NPR1, NPY1R, NR2C1, NR6A1, NRG2, NSG2, NSMCE1, NSMCE4A, NTAN1, NTHL1, NTRK2, NUCB1, NUDT17, NUDT22, NUP43, NUS1, OCIAD2, OCRL, ODAD1, ODAD3, ODAD4, OMA1, OPTN,
OR2L13, OS9, OSBPL3, OSBPL7, OSGEPL1, OTUD3, OTUD4, OTUD7B, OVCA2, OXR1, OXTR, P2RX4, P4HA1, P4HTM, PABPC4, PAFAH2, PAH, PAIP2, PAK1, PAK6, PALM3, PANK2, PARL, PARM1, PARP1,
PARP10, PARP3, PBLD, PCCB, PCDHB10, PCDHGA11, PCDHGA12, PCDHGA2, PCDHGA4, PCDHGB6, PCDHGB7, PCDHGC3, PCGF1, PCNA, PCNX1, PCP4, PDCD11, PDE3B, PDE4A, PDGFD, PDGFRL, PDLIM1, PDLIM5, PDRG1, PDS5A,
PDS5B, PDSS2, PDXK, PDZD9, PEG10, PELI1, PEX1, PFDN4, PFKFB2, PGAM1, PGM2, PHAX, PHKB, PHLDA1, PHTF2, PIERCE2, PIGC, PIGF, PIGH, PIGO, PIGW, PIK3IP1, PIN1, PINK1, PIP5K1C,
PIR, PKN2, PKN3, PKNOX2, PLCB3, PLEKHA6, PLEKHJ1, PLPP3, PLPP6, PLXNB3, PMPCB, POFUT1, POFUT3, POLH, POLM, POLR1F, POLR2C, POLR2D, POLR2F, POLR2H, POLR2J, POLR2J3, POLR2J4, POLR3A, POLR3B,
POLR3E, PON3, POP1, POU2F1, PPA2, PPARD, PPARG, PPIF, PPM1F, PPM1N, PPME1, PPP1CB, PPP1R14A, PPP1R7, PPP2CB, PPP4R3B, PPP6C, PPT1, PRAME, PRCD, PRDM1, PRDM4, PRDX5, PRELID1, PREP,
PRICKLE3, PRKAA1, PRKAG1, PRKCQ, PRPF18, PRPF40B, PRPF6, PRRC2C, PRSS30P, PRSS50, PSMB4, PSMB7, PSMC3IP, PSMD11, PSMD6, PSMD8, PTGER1, PTGS2, PTP4A2, PTPN18, PTPN9, PTPRE, PTPRK, PTPRM, PTPRU,
PUS7L, PXDC1, PXN, PXYLP1, QDPR, QRFP, QSER1, R3HCC1, RAB11A, RAB12, RAB14, RAB18, RAB1A, RAB21, RAB24, RAB2B, RAB31, RAB3IP, RAB6A, RABGGTA, RAD51D, RALGAPA1, RAPGEF3, RAPGEF6, RARS1,
RASGRP1, RBBP6, RBM10, RBM15B, RBM17, RBM19, RBM34, RBM45, RBM47, RBPJ, RBPJL, RCAN2, REEP5, RELT, REPS1, RERG, RETREG2, REXO2, RFFL, RFK, RFXAP, RGMB, RGPD5, RGPD8, RGS2,
RGS7BP, RGS9, RHCG, RHOC, RHOT1, RHOT2, RIDA, RIF1, RIMS1, RINT1, RMDN1, RND3, RNF123, RNF141, RNF144A, RNF146, RNF150, RNF214, RNF216, RNF216P1, RNF224, RNF39, RNF43, RNF7, RNLS,
RNMT, RNU4ATAC, ROM1, ROMO1, ROR1, RP9, RP9P, RPGR, RPIA, RPL10A, RPL11, RPL23AP82, RPL26, RPL26L1, RPL27, RPL36, RPL36A, RPL36A-HNRNPH2, RPL38, RPL39L, RPL5, RPLP0, RPP14, RPP40, RPRM,
RPS15, RPS20, RPS28, RPS3A, RPS4X, RRP1, RRS1, RSAD1, RSBN1L, RSF1, RSL24D1, RSPH3, RTN3, RTN4R, RUBCN, RUFY2, RUFY4, RWDD3, RWDD4, S1PR4, SAAL1, SACK1D, SAE1, SAMM50, SAR1B,
SARAF, SCAF11, SCAF8, SCAP, SCARA5, SCARNA2, SCG2, SCN2A, SCN3A, SCO1, SCO2, SCRN2, SDC1, SDHAP3, SEC14L1, SEC62, SECISBP2L, SELENOV, SELL, SELPLG, SEMA3G, SEMA6A, SEPTIN2, SERINC3, SERPINB9,
SERTAD2, SETD1A, SETD1B, SETDB1, SETDB2, SF3A3, SFI1, SFRP4, SGCE, SGO2, SGPL1, SGSM3, SGTA, SH3BGRL3, SH3GL1, SH3GLB1, SH3RF1, SHPK, SIDT1, SIRT4, SLAIN2, SLC13A5, SLC14A2, SLC16A1, SLC16A14,
SLC16A9, SLC17A9, SLC19A2, SLC25A15, SLC25A19, SLC25A22, SLC25A37, SLC25A38, SLC25A4, SLC25A44, SLC25A48, SLC25A5-AS1, SLC25A51, SLC26A6, SLC27A2, SLC29A3, SLC2A11, SLC2A8, SLC30A1, SLC30A5, SLC31A2, SLC35B2, SLC35G2, SLC36A1, SLC37A2,
SLC37A4, SLC39A1, SLC43A1, SLC48A1, SLC5A10, SLC60A2, SLC61A1, SLC9A5, SLTM, SMARCC2, SMARCD1, SMCP, SMPD2, SMURF2, SMYD3, SNAPC5, SNAR-G1, SNAR-H, SNHG11, SNHG20, SNHG7, SNORA17A, SNORD111B, SNORD1C, SNORD42B,
SNORD50A, SNORD50B, SNRPD1, SNRPE, SNX10, SNX13, SNX17, SNX18, SNX19, SNX2, SOCS2, SORCS2, SORL1, SOS1, SP140, SPAST, SPATA20, SPATA2L, SPATS2, SPC24, SPECC1, SPEF1, SPEF2, SPG11, SPOCD1,
SPOCK1, SPRYD4, SPRYD7, SPTLC2, SRD5A3, SRGAP3, SRP9, SRRM3, SRSF10, SRSF3, SRSF4, SRSF9, SRXN1, SSBP1, SSNA1, SSRP1, ST3GAL5, STAG1, STAG2, STAM2, STAMBPL1, STARD10, STARD7, STAU2, STEAP1,
STEAP1B, STEAP2, STIP1, STK4, STOML1, STX17, STYK1, SUFU, SUGT1P3, SULF2, SUMF2, SV2B, SVIL, SVIP, SYCE3, SYCP2L, SYN1, SYNGR4, SYPL1, SYS1, SYS1-DBNDD2, SYTL2, TAB1, TADA1, TAF12,
TAF1B, TAF1C, TAFA2, TALDO1, TAMM41, TBC1D14, TBC1D20, TBC1D25, TBPL1, TBX1, TBX21, TCERG1, TCHP, TCL1A, TCTN3, TDG, TDRD7, TDRKH, TEN1, TEN1-CDK3, TENT5C, TEX22, TEX261, TFIP11, TGFA,
TGM2, THAP2, THOC5, THSD1P1, THUMPD1, TIGD4, TIGD7, TIMCC, TIMM8B, TIMP2, TIPARP-AS1, TIPRL, TK1, TLCD1, TLCD5, TLE3, TLL2, TLN1, TLR1, TLR10, TLR6, TM2D3, TM7SF3, TMBIM1, TMBIM4,
TMC7, TMCO6, TMED3, TMED8, TMEM106C, TMEM11, TMEM134, TMEM135, TMEM170A, TMEM179B, TMEM18, TMEM184A, TMEM205, TMEM208, TMEM219, TMEM221, TMEM238, TMEM242, TMEM272, TMEM35B, TMEM44, TMEM65, TMEM97, TMOD4, TMSB10,
TMT1B, TMTC4, TMX4, TNFRSF11A, TNFRSF12A, TNFRSF14, TNFRSF21, TNFSF12, TNFSF12-TNFSF13, TNR, TOMM20L, TOMM22, TOMM6, TOMM7, TOR2A, TOX4, TP53BP2, TP53I11, TPD52L1, TPGS2, TPH2, TPPP3, TPST1, TPTE2P1, TRA2B,
TRAF1, TRAF6, TRAM1, TRAPPC11, TRAPPC5, TRAPPC6A, TRIB3, TRIM14, TRIM37, TRIM61, TRIP4, TRMT2A, TRPC2, TRPC4AP, TRPT1, TSC22D3, TSFM, TSLIG3C, TSNAXIP1, TSPAN6, TSSK3, TTC13, TTC33, TTC5, TTLL4,
TTPAL, TUBB2A, TUBG1, TUBGCP5, TUBGCP6, TUFM, TWSG1, TXNRD1, TYSND1, U2AF1, UBA6, UBA6-DT, UBE2L6, UBE2O, UBE2Z, UBE3D, UBE4B, UBFD1, UBL7, UBOX5, UBR2, UBR7, UBXN4, ULK3, UNC79,
UQCRC1, USP15, USP2, USP38, USP4, UTP23, UTP25, UTP6, VEZT, VIM, VIRMA, VPS13A, VPS13C, VPS13D, VPS18, VPS36, VPS37D, VPS4A, VPS72, VPS8, VTA1, VTI1A, WBP2, WDR33, WDR41,
WDR5B, WDR70, WFDC10A, WIF1, WIPF2, WNK1, WRAP73, WRNIP1, XPO5, XPR1, XTBD1, XYLB, YDJC, YKT6, YLPM1, YME1L1, YTHDC2, YTHDF2, ZBBX, ZBTB33, ZBTB39, ZBTB45, ZC3H10, ZC3H12D, ZC3H13,
ZC3H14, ZC3H7A, ZC3H7B, ZC4H2, ZCCHC3, ZCCHC4, ZCCHC9, ZDHHC1, ZDHHC18, ZDHHC5, ZDHHC6, ZEB2, ZFAND2B, ZFAND4, ZFP36, ZFP36L1, ZFP64, ZFYVE19, ZFYVE9, ZNF114, ZNF133, ZNF180, ZNF205-AS1, ZNF212, ZNF219,
ZNF22, ZNF221, ZNF25, ZNF256, ZNF266, ZNF268, ZNF280C, ZNF282, ZNF341, ZNF346, ZNF354A, ZNF385A, ZNF398, ZNF417, ZNF425, ZNF525, ZNF548, ZNF554, ZNF555, ZNF559, ZNF568, ZNF589, ZNF593, ZNF594, ZNF600,
ZNF607, ZNF611, ZNF627, ZNF638, ZNF674, ZNF691, ZNF697, ZNF746, ZNF75A, ZNF75D, ZNF761, ZNF765, ZNF767P, ZNF772, ZNF783, ZNF786, ZNF829, ZNF843, ZNF890P, ZNHIT6, ZRANB2, ZSCAN12, ZSCAN25
